Phenotype: viability: decreased (tyrosine)
Species: Saccharomyces cerevisiae S288C
Database: Saccharomyces Genome Database phenotype annotations
Parent terms: is a viability: decreased

Genes whose perturbation gives this phenotype (1):
- ARO3 (3-deoxy-7-phosphoheptulonate synthase ARO3): null, classical genetics, SD with L-met, L-his, ura, and L-leu, dose-dependent toxicity in the null mutant relative to wt in the presence of increasing concentratio PMID:41631352
